Nuclear factor - kappa b inhibitor family (IKB)
Drosophila melanogaster, FlyBase gene groups

Identifier: FBgg0001193

Members (3):
- cact (cactus)
- Charon (charon)
- Rel (Relish)
